Organism: Xenopus tropicalis
Source: Alliance of Genome Resources disease annotations
Evidence codes: IEA electronic annotation

Associated genes (1):
- depdc5 (DEP domain containing 5): implicated via orthology, IEA based on DEPDC5 (Hsa), Iml1 (Dme)

Disease: familial focal epilepsy with variable foci 1
A familial focal epilepsy with variable foci that is characterized by focal seizures arising from different cortical regions in different family members and that has material basis in heterozygous mutation in the DEPDC5 gene on chromosome 22q12.
Identifier: DOID:0081421
Synonyms: FFEVF1; partial epilepsy with variable foci
Parent terms: is a familial focal epilepsy with variable foci
